Organism: Homo sapiens
Source: ChEA3 tissue library, breast
Content: genes co-expressed with the factor in samples of this tissue

Co-expressed genes (300):
MUC16, RP11-191A15.2, ZBED4, RP3-522J7.5, AK3P5, MDN1, ABCA13, TTLL4, CTB-20D2.1, RP3-525L6.2, BICD1, LLNLF-176F2.1, PRR14L, RP11-379F4.1, RP11-253M7.3, RP4-714D9.4, MAML2, NDUFS5P1, RPS29P2, ZNF318, RP11-1060J15.3, HSPE1P26, CEP192, RP11-440G2.2, RP11-395P16.1,
RP11-365D23.4, ILF2P1, TRIM60P17, RP11-345I18.1, MTATP6P11, KIAA1671, FHIP1A, RP11-384L8.2, MACF1, RP11-274B21.5, SPATA12, RP11-841C19.1, ASH1L, CEACAMP2, FOXK1, LLNLF-173C4.1, RP1-37M3.8, HNRNPA1P49, POLH, RP11-1195F20.7, N4BP1, RP11-365D23.2, RP5-1087E8.2, CTD-2206G10.2, RP11-29H23.7,
RP11-561N12.8, WNK1, RP11-166B2.9, RP11-680G24.7, RP11-958N24.4, RP11-295D4.7, RAC1P3, FCF1P7, TULP4, VPS13D, AC006994.1, RP11-296I10.5, RPS3P1, OR2B7P, AC093826.1, COL4A3, RP11-715F3.1, RP11-753G20.2, RP11-274B21.1, ASXL2, EP300, LRP6, INO80D, RP11-300D11.3, L3MBTL4,
ATP5PDP4, RAPGEF5, RP11-697H9.5, SNRPGP18, ELK4, SMG1, BTAF1, RNF169, HIVEP1, FARP1, CLDN20, TMEM14EP, PTPN2P2, AC073072.1, PPIAP20, RP11-775J23.2, ERC1, AC012513.4, RP11-767N6.2, BP-2171C21.5, INVS, AC104772.1, RP1-102G20.4, ANKRD17, CCDC14,
AGO2, ZNF460, RP11-78F17.3, PRRC2C, HNRNPA3P15, RP11-330M2.4, NHSL1, RP4-809F4.1, RP11-8L18.3, LRRC37A4P, PTAR1, QSER1, MICAL3, MIX23P1, COX5BP6, SPEN, AC007000.10, ANKRD30BL, USP24, GABRE, PDC, AC012066.1, C21orf91, TRRAP, SUMO2P10,
RPS20P1, SMCHD1, SETP11, HACE1, ATF7IP, PPRC1, PHC3, C17orf78, VPS13A, RP11-438N5.4, RP11-30L15.4, RP5-979D14.1, ALMS1, SRMP2, TASOR2, MTND3P6, RBM33, RP11-420K10.1, SEPTIN3, RP13-36G14.3, RP11-343B22.2, RP3-425P12.4, RP3-382I10.2, RP11-274B21.2, RP11-588L15.1,
RP11-573M3.3, CIAO2AP1, USP34, TRBJ2-7, RP11-274B21.12, ATXN7L1, BIRC6, SFT2D2, DESI1, NR2C2, SYNE2, ZBTB39, ZNF407, RP11-120K18.3, AFDN, RP11-206L10.2, TAS2R46, SPDYE6, BRD1, WNK2, KMT2D, NUTM2A, ICE1, BORCS5, SHANK2,
AF196972.3, RP11-56H16.1, OTULIN, HNRNPA1P68, AMER1, NAV2, CDK13, ETV6, RP11-539G18.1, AP000662.9, ARHGEF5, ZNF33A, LATS1, PIKFYVE, SACK1F, RP5-916O11.3, OR13C2, RP11-109E12.4, RP11-686G8.1, RP11-330M2.3, BRWD3, COX6CP17, GK5, RANBP2, SPDYE1,
MGA, SPDYE15, TRBV2, RPS26P21, RBM17P2, GPR79P, KMT2A, LEMD1, ARHGAP21, RP11-599J14.2, SMG1P3, RP5-862P8.2, TAF9BP1, EEF1B2P7, NOTCH2NLA, RP11-112L18.1, MTND2P2, KRR1P1, PHF3, KCNC4, OR4S1, PCDHGB3, SPDYE16, UBN2, RASAL2,
RP11-555H23.1, URB1, RP11-240E2.2, DNAH14, THEMIS3P, POMK, RP5-1142J19.2, YEATS2, ZBTB24, AMD1, RPL12P44, KIAA1549, RP11-1023L17.1, ZDHHC4P1, PHACTR2P1, RP11-473O4.1, PRDM2, RLIM, ZNF507, ETV3, UBR4, GUCY2C, ATP11A, WNK3, RP13-228J13.10,
JRK, RPS27P16, TARBP1, DOT1L, FAM184A, ZNF451, SPDYE22P, LELP1, MUPP, RP11-211A18.2, MINDY4, XXYAC-YR12DB5.1, SMG1P1, RP11-46I8.1, COBL, ZNF609, DOCK7, MTND4LP14, FDPSP2, PRAMEF29P, HIVEP3, RP11-95I19.2, TET1, SPG7, RP11-191A15.1,
BX682235.1, IGHJ1, OR5G1P, KPNA4, PIGFP2, PPP1R9A, STRN, TAF4B, IL6RP1, ZNF644, RP11-592P9.3, CTD-2017D15.1, RP11-451O18.1, ZNF33BP1, COL11A2P1, SPDYE2, RP11-290P14.2, HTR3D, POLR2KP2, FNDC3B, CTC-412M14.6, WASF4P, FBXL4, AC005008.3, PPP2R3A

Transcription factor: TCF20 (transcription factor 20)
